Gene set: PMC4826392 F2
Species: Homo sapiens
Database: Enrichr library PFOCR Pathways 2023
Study: PMC4826392
Set type: genes read from a pathway figure of a published paper
Resource: https://pfocr.wikipathways.org/

Genes (10):
- TDG (thymine DNA glycosylase)
- DNMT3B (DNA methyltransferase 3 beta)
- DNMT3A (DNA methyltransferase 3 alpha)
- TET3 (tet methylcytosine dioxygenase 3)
- TET1 (tet methylcytosine dioxygenase 1)
- UHRF1 (ubiquitin like with PHD and ring finger domains 1)
- TET2 (tet methylcytosine dioxygenase 2)
- TDG-PS
- DNMT1 (DNA methyltransferase 1)
- GC (GC vitamin D binding protein)
